ubiC iModulon
Escherichia coli K-12 MG1655, iModulonDB, dataset precise815

Category: Energy Metabolism
Method: independent component analysis of an RNA expression compendium
Expression variance explained: 0.07%

Member genes:
- ndh (b1109): NADH:quinone oxidoreductase II [Energy production and conversion]
- ycfJ (b1110): PF05433 family protein YcfJ [Function unknown]
- ubiC (b4039): chorismate lyase [Coenzyme transport and metabolism]
- ubiA (b4040): 4-hydroxybenzoate octaprenyltransferase [Coenzyme transport and metabolism]
